Organism: Schizosaccharomyces pombe
Source: Gene Ontology annotations
Aspect: biological process
Evidence codes: IEA electronic annotation; IMP mutant phenotype; ISO sequence orthology

Genes annotated directly (3):
- cpy1 (vacuolar carboxypeptidase Y): involved in, ISO
- psp3 (serine protease Psp3): involved in, IMP PMID:21153812; IEA
- isp6 (vacuolar serine protease Isp6): involved in, IMP PMID:21153812; IEA

GO term: zymogen activation
The proteolytic processing of an inactive enzyme to an active form.
Identifier: GO:0031638
Synonyms: zymogen activation by proteolytic cleavage
Parent terms: is a protein processing
